Organism: Homo sapiens
Source: Enrichr library Rare Diseases AutoRIF Gene Lists
Set type: genes associated with a disease
Resource: https://amp.pharm.mssm.edu/geneshot/

Genes (25):
TBR1, EDA, EVC, TP63, ITGB6, IFT43, SRI, MSX1, AXIN2, REN, FRAS1, WDR35, BBC3, PAX9, ALOX15B, TANK, MDM2, EDARADD, PERP, WNT10A, EDAR, KRT14, CKAP4, COL18A1, EVC2

Gene set: Hypodontia dysplasia of nails
